# LINC00857

Organism: Homo sapiens
Source: Enrichr library lncHUB lncRNA Co-Expression
Set type: genes whose expression correlates most with the named gene across public RNA-seq samples
Resource: https://amp.pharm.mssm.edu/lnchub/

Genes (100):
- KPNA7 (karyopherin subunit alpha 7)
- SHB (SH2 domain containing adaptor protein B)
- C1GALT1 (core 1 synthase, glycoprotein-N-acetylgalactosamine 3-beta-galactosyltransferase 1)
- LLGL2 (LLGL scribble cell polarity complex component 2)
- SLC35C1 (solute carrier family 35 member C1)
- MUC13 (mucin 13, cell surface associated)
- MISP (mitotic spindle positioning)
- DOK4 (docking protein 4)
- RASSF7 (Ras association domain family member 7)
- TICAM1 (TIR domain containing adaptor molecule 1)
- SLC6A20 (solute carrier family 6 member 20)
- CXCL16 (C-X-C motif chemokine ligand 16)
- GALE (UDP-galactose-4-epimerase)
- RHOF (ras homolog family member F, filopodia associated)
- EPS8L2 (EPS8 signaling adaptor L2)
- CALML4 (calmodulin like 4)
- MVP (major vault protein)
- SLC39A4 (solute carrier family 39 member 4)
- CRB3 (crumbs cell polarity complex component 3)
- TOR4A (torsin family 4 member A)
- GCNT3 (glucosaminyl (N-acetyl) transferase 3, mucin type)
- F8A2 (coagulation factor VIII associated 2)
- FUT2 (fucosyltransferase 2 (H blood group))
- CBLC (Cbl proto-oncogene C)
- GRIN2D (glutamate ionotropic receptor NMDA type subunit 2D)
- CARD10 (caspase recruitment domain family member 10)
- MCU (mitochondrial calcium uniporter)
- ZFPM1 (zinc finger protein, FOG family member 1)
- SLX1A (structure-specific endonuclease subunit SLX1A)
- PLEKHA7 (pleckstrin homology domain containing A7)
- MACC1 (MET transcriptional regulator MACC1)
- HNF4G (hepatocyte nuclear factor 4 gamma)
- TMEM92 (transmembrane protein 92)
- ABCC3 (ATP binding cassette subfamily C member 3)
- PHLDA2 (pleckstrin homology like domain family A member 2)
- ARHGAP27 (Rho GTPase activating protein 27)
- TGIF2-RAB5IF (TGIF2-RAB5IF readthrough)
- PLS1 (plastin 1)
- KLF5 (KLF transcription factor 5)
- SACK1H (scaffolding CK1 anchoring protein H)
- ZBTB7A (zinc finger and BTB domain containing 7A)
- MST1R (macrophage stimulating 1 receptor)
- MYRF (myelin regulatory factor)
- ARHGEF16 (Rho guanine nucleotide exchange factor 16)
- SH2D3A (SH2 domain containing 3A)
- CDHR2 (cadherin related family member 2)
- MYH14 (myosin heavy chain 14)
- ELF3 (E74 like ETS transcription factor 3)
- F2RL1 (F2R like trypsin receptor 1)
- C19orf33 (chromosome 19 open reading frame 33)
- PMM2 (phosphomannomutase 2)
- NPAS2 (neuronal PAS domain protein 2)
- SEMA4G (semaphorin 4G)
- S100A10 (S100 calcium binding protein A10)
- TRIM31 (tripartite motif containing 31)
- TMEM238 (transmembrane protein 238)
- LSR (lipolysis stimulated lipoprotein receptor)
- ADAP1 (ArfGAP with dual PH domains 1)
- VASP (vasodilator stimulated phosphoprotein)
- GATA6 (GATA binding protein 6)
- RAB5IF (RAB5 interacting factor)
- INAVA (innate immunity activator)
- TMEM45B (transmembrane protein 45B)
- TJP3 (tight junction protein 3)
- LACTB2 (lactamase beta 2)
- UNC93B1 (unc-93B1 regulator of TLR signaling)
- BCL2L15 (BCL2 like 15)
- HNF1A (HNF1 homeobox A)
- MGAT4B (alpha-1,3-mannosyl-glycoprotein 4-beta-N-acetylglucosaminyltransferase B)
- KRT8 (keratin 8)
- TMEM120B (transmembrane protein 120B)
- TMEM139 (transmembrane protein 139)
- EPS8L3 (EPS8 signaling adaptor L3)
- FUT3 (fucosyltransferase 3 (Lewis blood group))
- SRC (SRC proto-oncogene, non-receptor tyrosine kinase)
- B3GNT3 (UDP-GlcNAc:betaGal beta-1,3-N-acetylglucosaminyltransferase 3)
- GPR35 (G protein-coupled receptor 35)
- KRT18 (keratin 18)
- RNPEPL1 (arginyl aminopeptidase like 1)
- TRIM15 (tripartite motif containing 15)
- CLDN23 (claudin 23)
- CDC42EP1 (CDC42 effector protein 1)
- CDR2L (cerebellar degeneration related protein 2 like)
- SMAGP (small cell adhesion glycoprotein)
- COX19 (cytochrome c oxidase assembly factor COX19)
- ANXA11 (annexin A11)
- COMTD1 (catechol-O-methyltransferase domain containing 1)
- BAIAP2L2 (BAR/IMD domain containing adaptor protein 2 like 2)
- MROH6 (maestro heat like repeat family member 6)
- CGN (cingulin)
- BAIAP2L1 (BAR/IMD domain containing adaptor protein 2 like 1)
- CLDN7 (claudin 7)
- AMN (amnion associated transmembrane protein)
- PTPRH (protein tyrosine phosphatase receptor type H)
- ST14 (ST14 transmembrane serine protease matriptase)
- CYBA (cytochrome b-245 alpha chain)
- HKDC1 (hexokinase domain containing 1)
- ZDHHC12 (zDHHC palmitoyltransferase 12)
- EPHA2 (EPH receptor A2)
- NAPRT (nicotinate phosphoribosyltransferase)
